# invasive aspergillosis

Organism: Homo sapiens
Source: Rat Genome Database disease ontology annotations
Evidence codes: IAGP association of genotype and phenotype; IDA direct assay; IEP expression pattern; ISO sequence orthology

An aspergillosis that is a serious fungal infection of the lung with pneumonia caused by Aspergillus, which spreads to other parts of the body through bloodstream in patients with acute leukemia and recipients of tissue transplants. Clinical symptoms include pulmonary nodules and hemorrhage.

Genes annotated directly (24):
- TLR4 (toll like receptor 4): susceptibility, IAGP PMID:18275280
- IL17A (interleukin 17A): severity, ISO PMID:21807912
- AGER (advanced glycosylation end-product specific receptor): ISO PMID:21423669
- CCL2 (C-C motif chemokine ligand 2): severity, ISO PMID:11160230 | treatment, ISO PMID:12917249
- CCL20 (C-C motif chemokine ligand 20): ISO PMID:20926800
- CHIT1 (chitinase 1): ISO PMID:24155872 | treatment, ISO PMID:33468116
- CD209 (CD209 molecule): susceptibility, IAGP PMID:22384201
- VEGFA (vascular endothelial growth factor A): IAGP PMID:24712925 | treatment, IDA PMID:23303813
- PLAT (plasminogen activator, tissue type): IAGP PMID:24712925
- IL1B (interleukin 1 beta): IAGP PMID:18484169
- S100B (S100 calcium binding protein B): ISO PMID:21423669
- IL1A (interleukin 1 alpha): IAGP PMID:18484169
- PTX3 (pentraxin 3): IEP PMID:28487045; IEP PMID:29020397; IEP PMID:29964232 | severity, IAGP PMID:30275011 | susceptibility, IAGP PMID:29020397
- TLR2 (toll like receptor 2): ISO PMID:16113258
- MBL2 (mannose binding lectin 2): IAGP PMID:17311505 | treatment, IDA PMID:17335555
- CYP2C19 (cytochrome P450 family 2 subfamily C member 19): treatment, IAGP PMID:26861072
- ITIH4 (inter-alpha-trypsin inhibitor heavy chain 4): ISO PMID:24360996
- DENND1B (DENN domain containing 1B): IAGP PMID:24712925
- CXCR3 (C-X-C motif chemokine receptor 3): IEP PMID:17298426
- FGF2 (fibroblast growth factor 2): treatment, IDA PMID:23303813
- CYBB (cytochrome b-245 beta chain): ISO PMID:24054721
- CHIA (chitinase acidic): treatment, ISO PMID:24155872
- ELANE (elastase, neutrophil expressed): ISO PMID:24054721
- CCR6 (C-C motif chemokine receptor 6): disease progression, ISO PMID:17379855

Shown not to apply (1):
- PTX3 : no association, IAGP PMID:29020397

Further genes annotated to more specific terms (11):
- CCL17 (C-C motif chemokine ligand 17)
- CFTR (CF transmembrane conductance regulator)
- ICAM1 (intercellular adhesion molecule 1)
- TNF (tumor necrosis factor)
- CCR1 (C-C motif chemokine receptor 1)
- CCR2 (C-C motif chemokine receptor 2)
- TLR9 (toll like receptor 9)
- TNFRSF1A (TNF receptor superfamily member 1A)
- HLA-DRB1 (major histocompatibility complex, class II, DR beta 1)
- HLA-DQB1 (major histocompatibility complex, class II, DQ beta 1)
- IGHE (immunoglobulin heavy constant epsilon)

Identifier: DOID:0050073
Synonyms: Allergic Bronchopulmonary Mycoses; Allergic Bronchopulmonary Mycosis; Aspergilloses, Lung; Bronchopulmonary Aspergillose; Bronchopulmonary Aspergilloses; Bronchopulmonary Aspergillosis
Parent terms: is a aspergillosis; is a Invasive Fungal Infections
Child terms with annotated genes: pulmonary aspergilloma (1); allergic bronchopulmonary aspergillosis (13)
